Gene list: inflammatory response
Species: Homo sapiens
Database: Harmonizome dataset GO Biological Process Annotations 2015
Description: The immediate defensive reaction (by vertebrate tissue) to infection or injury caused by chemical or physical agents. The process is characterized by local vasodilation, extravasation of plasma into intercellular spaces and accumulation of white blood cells and macrophages. (Gene Ontology, GO_0006954)
Link: http://amigo.geneontology.org/amigo/term/GO:0006954
Set type: biological process

Genes (384):
ABCF1, ACKR1, ACKR2, ACOD1, ACVR1, ADAM8, ADGRE2, ADGRE5, ADORA1, ADORA2A, ADORA3, ADRA2A, AFAP1L2, AGER, AGTR2, AHCY, AHSG, AIF1, AIM2, AIMP1, AK7, AKT1, ALOX15, ANXA1, AOAH,
AOC3, AOX1, APCS, APOA2, APOC3, APOL2, APOL3, ASS1, ATRN, AXL, AZU1, B4GALT1, BCL6, BDKRB1, BDKRB2, BDNF, BLNK, BMP2, BMP6, BMPR1B, C3, C3AR1, C5, C5AR1, C5AR2,
CALCA, CAMK1D, CAMK4, CARD18, CCL11, CCL13, CCL16, CCL17, CCL18, CCL19, CCL2, CCL20, CCL21, CCL22, CCL23, CCL24, CCL25, CCL26, CCL3, CCL5, CCL7, CCL8, CCR1, CCR2, CCR3,
CCR4, CCR5, CCR7, CCRL2, CD14, CD163, CD180, CD40, CD40LG, CDO1, CEBPA, CEBPB, CELA1, CHI3L1, CHST1, CHST2, CHST4, CHUK, CLEC7A, CNR2, CRH, CRHBP, CRP, CSF1, CSF1R,
CXCL1, CXCL10, CXCL11, CXCL13, CXCL2, CXCL3, CXCL5, CXCL6, CXCL8, CXCL9, CXCR1, CXCR2, CXCR3, CXCR4, CXCR6, CYBA, CYBB, CYP4F11, CYSLTR1, DAB2IP, DEFB1, ECM1, ELANE, ELF3, EPHX2,
F11R, F12, F2, F2R, F2RL1, F8, FFAR3, FN1, FOS, FPR2, GAL, GATA3, GGT5, GJA1, GPER1, GPR68, H2BC1, HCK, HDAC4, HDAC5, HDAC9, HMGB1, HNRNPA0, HP, HRH1,
HRH4, HYAL1, HYAL3, ICAM1, IFI16, IFNA2, IGFBP4, IKBKB, IKBKG, IL10, IL10RB, IL13, IL15, IL17A, IL17B, IL17C, IL17D, IL17F, IL17RE, IL18, IL18RAP, IL19, IL1A, IL1B, IL1RAP,
IL1RN, IL20, IL20RB, IL22, IL23A, IL23R, IL24, IL25, IL26, IL27, IL2RA, IL34, IL36A, IL36B, IL36G, IL36R, IL37, IL5, IL5RA, IL6, IL6R, IL9, INS, IRAK2, IRGM,
ITCH, ITGAL, ITGB2, ITGB6, ITIH4, JAK3, KCNJ10, KDM6B, KIT, KL, KLRG1, KNG1, KRT16, LAT, LBP, LIAS, LIPA, LTA4H, LTB4R, LXN, LY86, LY96, LYN, LYZ, MAP2K3,
MAPKAPK2, MBL2, MECOM, MEFV, MEP1B, MGLL, MIF, MMP25, MRGPRX1, MS4A2, MYD88, NAIP, NCF1, NCR3, NDST1, NFAM1, NFATC3, NFATC4, NFE2L1, NFKB1, NFKB2, NFKBID, NFKBIZ, NFRKB, NFX1,
NGF, NLRC4, NLRP3, NLRP4, NMI, NOD1, NOS2, NOTCH1, NOTCH2, NOX1, NOX4, NPFF, NRROS, NTRK2, NUPR1, OGG1, OLR1, OPRM1, ORM1, ORM2, P2RX7, PARK7, PARP4, PDPN, PF4,
PF4V1, PIK3CD, PIK3CG, PLA2G2D, PLA2G2E, PLA2G4C, PLAA, PLGRKT, PLP1, PLSCR1, PNMA1, PPBP, PRCP, PRDX5, PRKCQ, PRKCZ, PRKD1, PROK2, PSTPIP1, PTAFR, PTGDR, PTGER3, PTGES, PTGS1, PTGS2,
PTX3, PXK, PYCARD, RAC1, RARRES2, RASGRP1, RBPJ, REG3A, REG3G, REL, RELA, RELB, RIPK2, RPS6KA4, RPS6KA5, S100A12, S100A8, S100A9, S1PR3, SAA1, SAA2, SAA4, SCG2, SCN9A, SCUBE1,
SDC1, SELE, SELP, SEMA7A, SERPINA1, SERPINA3, SERPINF2, SGMS1, SIGIRR, SIGLEC1, SLC11A1, SMAD1, SPHK1, SPP1, STAB1, STAT3, STAT5B, SYK, TAC1, TACR1, TBK1, TBXA2R, TGFB1, THBS1, THEMIS2,
TICAM1, TIRAP, TLR1, TLR10, TLR2, TLR3, TLR5, TLR6, TLR7, TLR8, TLR9, TNF, TNFAIP3, TNFAIP6, TNFRSF1A, TNFRSF1B, TNFRSF4, TNFSF4, TNIP1, TNIP2, TNIP3, TOLLIP, TP73, TPST1, TRIL,
TSC2, TSPAN2, TUSC2, UCN, UGT1A1, VCAM1, VNN1, XCR1, ZNF580
